Organism: Rattus norvegicus
Source: Rat Genome Database disease ontology annotations
Further genes annotated only to more specific terms: 381
Evidence codes: ISO sequence orthology

Genes annotated directly (5):
- Fgd1 (FYVE, RhoGEF and PH domain containing 1): ISO from CTD PMID:11940089
- Fgfr1 (Fibroblast growth factor receptor 1): ISO PMID:25394172
- Lmna (lamin A/C): ISO from CTD PMID:15996213
- Pthlh (parathyroid hormone-like hormone): ISO from CTD PMID:20170896
- Tp63 (tumor protein p63): ISO from CTD PMID:11462173

Disease: Congenital Foot Deformities
Alterations or deviations from normal shape or size which result in a disfigurement of the foot occurring at or before birth.
Identifier: DOID:9000067
Synonyms: congenital foot deformity
Parent terms: is a physical disorder; is a Foot Deformities; is a Lower Extremity Deformities, Congenital
Child terms with annotated genes: acheiropody (1); tarsal-carpal coalition syndrome (1); Van Maldergem syndrome (3); oculodentodigital dysplasia (2); hand-foot-genital syndrome (1); ectrodactyly, ectodermal dysplasia, and cleft lip-palate syndrome 3 (1); preaxial polydactyly II (2); trichorhinophalangeal syndrome type III (1); Teebi hypertelorism syndrome (3); Nicolaides-Baraitser syndrome (2); split hand-foot malformation 1 with sensorineural hearing loss (1); Fuhrmann syndrome (1); brachydactyly type E1 (2); brachydactyly type E2 (1); Jackson-Weiss syndrome (2); Laurin-Sandrow syndrome (1); congenital vertical talus (13); distal arthrogryposis type 1 (5); Eiken syndrome (1); terminal osseous dysplasia (1); Distal Symphalangism (3); Synpolydactyly 2 (1); Metatarsus Varus (16); Complex Camptosynpolydactyly (1); Brachyphalangy, Polydactyly, and Tibial Aplasia/Hypoplasia (1); Talipes (347); CAPOS Syndrome (1)
